Organism: Homo sapiens
Source: Rat Genome Database disease ontology annotations
Evidence codes: IAGP association of genotype and phenotype

Genes annotated directly (1):
- GFM2 (GTP dependent ribosome recycling factor mitochondrial GFM2): IAGP from ClinVar; IAGP from OMIM; IAGP from ClinVar PMID:17576681; 4 more

Disease: combined oxidative phosphorylation deficiency 39
A combined oxidative phosphorylation deficiency that has material basis in homozygous or compound heterozygous mutation in the GFM2 gene on chromosome 5q13.3.
Identifier: DOID:0111475
Synonyms: COXPD39; GFM2-RELATED CONDITION
Parent terms: is a autosomal recessive disease; is a combined oxidative phosphorylation deficiency
